Organism: Mus musculus
Source: Mouse Genome Informatics, Mammalian Phenotype annotations of single-gene genotypes

Genes whose perturbation gives this phenotype (2):
- Bhlha15 (basic helix-loop-helix family, member a15): Bhlha15<tm2(Kras)Skz>/Bhlha15<+> PMID:16397237
- Men1 (multiple endocrine neoplasia 1): Men1<tm1.1Gfk>/Men1<+> PMID:17044021; Men1<tm2.1Gfk>/Men1<+> PMID:17044021

Further genes annotated to more specific terms (4):
- Cul9 (cullin 9)
- Gcgr (glucagon receptor)
- Pcsk2 (proprotein convertase subtilisin/kexin type 2)
- Prdx1 (peroxiredoxin 1)

Phenotype: increased pancreas adenoma incidence
greater than the expected number of a benign epithelial neoplasm with a glandular organization arising in the pancreas, occurring in a specific population in a given time period
Identifier: MP:0009043
Parent terms: is a increased pancreas tumor incidence; is a increased adenoma incidence
Child terms with annotated genes: increased pancreatic islet cell adenoma incidence (5)
